# Bnc2

Organism: Mus musculus
Source: miEAA, miRTarBase mature

microRNAs (16):
- mmu-miR-466n-5p
- mmu-miR-466i-5p
- mmu-miR-203-3p
- mmu-miR-466l-5p
- mmu-miR-669m-5p
- mmu-miR-466d-5p
- mmu-miR-692
- mmu-miR-181d-5p
- mmu-miR-466m-5p
- mmu-miR-466k
- mmu-miR-181a-5p
- mmu-miR-875-3p
- mmu-miR-466h-5p
- mmu-miR-181c-5p
- mmu-miR-181b-5p
- mmu-miR-466j
